Organism: Homo sapiens
Source: Enrichr library Rummagene signatures
Set type: gene sets mined from supplementary tables of open-access papers
Resource: https://rummagene.com/

Labelled down (119):
- TCF7 (transcription factor 7)
- MAP1A (microtubule associated protein 1A)
- RAG1 (recombination activating 1)
- ABCC8 (ATP binding cassette subfamily C member 8)
- DPYS (dihydropyrimidinase)
- RASGRP2 (RAS guanyl releasing protein 2)
- PCDHGA3 (protocadherin gamma subfamily A, 3)
- BEX2 (brain expressed X-linked 2)
- ZNF385B (zinc finger protein 385B)
- SLC6A3 (solute carrier family 6 member 3)
- BNC1 (basonuclin zinc finger protein 1)
- SORCS1 (sortilin related VPS10 domain containing receptor 1)
- ASTN2 (astrotactin 2)
- ARPP21 (cAMP regulated phosphoprotein 21)
- GAL3ST3 (galactose-3-O-sulfotransferase 3)
- PNMA8A (PNMA family member 8A)
- SHE (Src homology 2 domain containing E)
- SPSB4 (splA/ryanodine receptor domain and SOCS box containing 4)
- GFI1 (growth factor independent 1 transcriptional repressor)
- GDF10 (growth differentiation factor 10)
- CD2 (CD2 molecule)
- ZNF709 (zinc finger protein 709)
- UGT3A2 (UDP glycosyltransferase family 3 member A2)
- GRM6 (glutamate metabotropic receptor 6)
- DPY19L2P1 (DPY19L2 pseudogene 1)
- FLI1 (Fli-1 proto-oncogene, ETS transcription factor)
- NMT2 (N-myristoyltransferase 2)
- RNASEH2B (ribonuclease H2 subunit B)
- THEMIS (thymocyte selection associated)
- SCML2 (Scm polycomb group protein like 2)
- DCLK3 (doublecortin like kinase 3)
- CDH4 (cadherin 4)
- CD3G (CD3 gamma subunit of T-cell receptor complex)
- ZNF711 (ZFX family zinc finger ZNF711)
- HPGDS (hematopoietic prostaglandin D synthase)
- MLC1 (modulator of VRAC current 1)
- ISM1 (isthmin 1)
- NKX2-8 (NK2 homeobox 8)
- SNX32 (sorting nexin 32)
- LAYN (layilin)
- CD3D (CD3 delta subunit of T-cell receptor complex)
- CPNE8 (copine 8)
- CDK6 (cyclin dependent kinase 6)
- GFRA2 (GDNF family receptor alpha 2)
- VIPR2 (vasoactive intestinal peptide receptor 2)
- EDN3 (endothelin 3)
- APBA2 (amyloid beta precursor protein binding family A member 2)
- CD8A (CD8 subunit alpha)
- TESPA1 (thymocyte expressed, positive selection associated 1)
- PTPN7 (protein tyrosine phosphatase non-receptor type 7)
- CDH3 (cadherin 3)
- DPY19L2P2 (DPY19L2 pseudogene 2)
- DNTT (DNA nucleotidylexotransferase)
- COL26A1 (collagen type XXVI alpha 1 chain)
- SATB1 (SATB homeobox 1)
- STK32B (serine/threonine kinase 32B)
- VSX1 (visual system homeobox 1)
- CCDC181 (coiled-coil domain containing 181)
- GALNT17 (polypeptide N-acetylgalactosaminyltransferase 17)
- TAFA5 (TAFA chemokine like family member 5)
- EGFLAM (EGF like, fibronectin type III and laminin G domains)
- GPRASP1 (G protein-coupled receptor associated sorting protein 1)
- CD96 (CD96 molecule)
- MYOM2 (myomesin 2)
- TREML2 (triggering receptor expressed on myeloid cells like 2)
- CCR9 (C-C motif chemokine receptor 9)
- MGARP (mitochondria localized glutamic acid rich protein)
- CYTL1 (cytokine like 1)
- GALNT9 (polypeptide N-acetylgalactosaminyltransferase 9)
- RAB37 (RAB37, member RAS oncogene family)
- C2CD4B (C2 calcium dependent domain containing 4B)
- NECAB1 (N-terminal EF-hand calcium binding protein 1)
- PRKCB (protein kinase C beta)
- DPP6 (dipeptidyl peptidase like 6)
- ST8SIA2 (ST8 alpha-N-acetyl-neuraminide alpha-2,8-sialyltransferase 2)
- TMEM26 (transmembrane protein 26)
- MYO15B (myosin XVB)
- DPY19L2 (dpy-19 like 2)
- CTSG (cathepsin G)
- ZSCAN18 (zinc finger and SCAN domain containing 18)
- TCEAL5 (transcription elongation factor A like 5)
- CRABP2 (cellular retinoic acid binding protein 2)
- GAS2 (growth arrest specific 2)
- NPTX2 (neuronal pentraxin 2)
- EDNRA (endothelin receptor type A)
- PTGER2 (prostaglandin E receptor 2)
- FGFR1 (fibroblast growth factor receptor 1)
- ISL1 (ISL LIM homeobox 1)
- ARL5C (ARF like GTPase 5C)
- RHOH (ras homolog family member H)
- UGT3A1 (UDP glycosyltransferase family 3 member A1)
- ZBTB16 (zinc finger and BTB domain containing 16)
- RCSD1 (RCSD domain containing 1)
- ARHGAP15 (Rho GTPase activating protein 15)
- FAM169A (family with sequence similarity 169 member A)
- PCDHGA7 (protocadherin gamma subfamily A, 7)
- PMP22 (peripheral myelin protein 22)
- HTR5A (5-hydroxytryptamine receptor 5A)
- TBC1D10C (TBC1 domain family member 10C)
- UBASH3A (ubiquitin associated and SH3 domain containing A)
- EYA4 (EYA transcriptional coactivator and phosphatase 4)
- BEX1 (brain expressed X-linked 1)
- SLC18A2 (solute carrier family 18 member A2)
- COL2A1 (collagen type II alpha 1 chain)
- ZC4H2 (zinc finger C4H2-type containing)
- BHLHE23 (basic helix-loop-helix family member e23)
- ITPR2 (inositol 1,4,5-trisphosphate receptor type 2)
- CHRDL1 (chordin like 1)
- HOXA9 (homeobox A9)
- PLTP (phospholipid transfer protein)
- NTRK3 (neurotrophic receptor tyrosine kinase 3)
- ZNF454 (zinc finger protein 454)
- ST8SIA5 (ST8 alpha-N-acetyl-neuraminide alpha-2,8-sialyltransferase 5)
- PRMT8 (protein arginine methyltransferase 8)
- P2RX1 (purinergic receptor P2X 1)
- XKR5 (XK related 5)
- CARMIL2 (capping protein regulator and myosin 1 linker 2)
- ROBO3 (roundabout guidance receptor 3)
- ZNF608 (zinc finger protein 608)

Set: PMC6398263-13148 2019 619 MOESM3 ESM.xlsx-Down-regulated-SYMBOL
Study: PMC6398263
